# mir203

Organism: Homo sapiens
Source: Harmonizome dataset GeneRIF Biological Term Annotations
Set type: biological term
Association: gene-biological term associations from literature-supported statements describing functions of genes
Measurement: association by literature curation

Genes (36):
- SNAI2 (snail family transcriptional repressor 2)
- IL24 (interleukin 24)
- TLR4 (toll like receptor 4)
- TP53 (tumor protein p53)
- PLD2 (phospholipase D2)
- TYR (tyrosinase)
- PRKCA (protein kinase C alpha)
- MIR21 (microRNA 21)
- BCR (BCR activator of RhoGEF and GTPase)
- MIR200C (microRNA 200c)
- LASP1 (LIM and SH3 protein 1)
- CBLL1 (Cbl proto-oncogene like 1)
- BRAF (B-Raf proto-oncogene, serine/threonine kinase)
- MIR124-1 (microRNA 124-1)
- KIF5B (kinesin family member 5B)
- TP63 (tumor protein p63)
- MIR124-3 (microRNA 124-3)
- MIR124-2 (microRNA 124-2)
- MIR203A (microRNA 203a)
- BIRC5 (baculoviral IAP repeat containing 5)
- MIR222 (microRNA 222)
- ABL1 (ABL proto-oncogene 1, non-receptor tyrosine kinase)
- ING1 (inhibitor of growth family member 1)
- IL6 (interleukin 6)
- TNF (tumor necrosis factor)
- BMI1 (BMI1 proto-oncogene, polycomb ring finger)
- MIR31 (microRNA 31)
- IFIT1 (interferon induced protein with tetratricopeptide repeats 1)
- MIR210 (microRNA 210)
- RAN (RAN, member RAS oncogene family)
- MIR125A (microRNA 125a)
- PTEN (phosphatase and tensin homolog)
- MMP1 (matrix metallopeptidase 1)
- MIR155 (microRNA 155)
- MIR182 (microRNA 182)
- E2F3 (E2F transcription factor 3)
